# Waterhouse-Friderichsen syndrome

Organism: Homo sapiens
Source: Enrichr library Rare Diseases AutoRIF ARCHS4 Predictions
Set type: genes associated with a disease
Resource: https://amp.pharm.mssm.edu/geneshot/

Genes (200):
ABCA2, ABTB1, ACSL1, ADAM8, ADHFE1, AKNA, ALOX5, ANXA11, AOAH, APBB1IP, AQP9, ARAP1, ARHGAP25, ARHGAP27, ARHGAP30, ARHGAP45, ARHGDIB, ARHGEF1, ARPC1B, ARRB2, ATP2A3, B2M, BCL6, BIN2, BTN3A1,
C11orf21, CALCOCO1, CAMTA2, CARNS1, CASP4, CBX7, CCDC69, CCND3, CD14, CD3E, CD4, CD53, CDC42SE1, CDK18, CEACAM3, CHADL, CLDND1, CNP, CORO1A, CTSS, CYTH1, CYTH4, DBNDD2, DENND1C, DGKZ,
DNAJB2, DOK2, DPEP2, EFHD2, ERMN, EVI2A, EVI2B, FA2H, FCGR3A, FERMT3, FGD3, FGR, FMNL1, FOXO4, FYB1, GAS7, GIMAP4, GIMAP5, GIMAP7, GIMAP8, GLT1D1, GMIP, GNAI2, GPSM3, GRK2,
GSN, GSTK1, HAPLN2, HCK, HCLS1, HHATL, HK3, HLA-A, HLA-B, HLA-C, HLA-E, HRH2, ICAM3, IDS, IL16, IL17RA, IPCEF1, IQSEC1, IRF9, ITGAL, ITGAX, ITM2B, ITPK1, ITPKB, JAML,
KCNAB2, KIAA0040, KIAA0513, KLF13, LAPTM5, LCP1, LDLRAP1, LGI3, LHPP, LILRB3, LMTK1, LRRC25, LSP1, LYNX1, MAP3K3, MBP, MINDY1, MLLT6, MOG, MTMR10, MTURN, MYO1F, NBEAL2, NCF2, NCKAP1L,
NDRG2, NFAM1, OSCAR, PADI2, PBXIP1, PIK3CD, PILRA, PITPNM2, PLCB2, PLEKHB1, PLP1, PPM1M, PPP1R9B, PREX1, PRKCH, PRR18, PSTPIP1, PTAFR, PTGDS, PTK2B, PTPN6, PTPRC, R3HDM4, RAC2, RALGDS,
RASGRP2, RASSF2, RASSF5, RHOG, RIN3, RNF149, RPS6KA1, RXRA, SASH3, SELPLG, SEPTIN1, SEPTIN4, SIGLEC9, SIRPA, SMAP2, SPI1, SPOCK2, STAT5B, STIM1, STXBP2, SUN2, TBC1D10C, TCIRG1, TECPR2, THEMIS2,
TLE5, TLR1, TLR2, TMBIM1, TMEM127, TMEM140, TMEM235, TMEM63A, TMEM71, TNFSF12, TNFSF13, TPPP, TRAF3IP3, TRBC2, TREM1, TSC22D4, TTYH2, TXNIP, UNC13D, VSIR, WAS, WBP2, WDTC1, WIPF1, YPEL3
